GO term: cellular response to osmotic stress
Species: Danio rerio
Database: Gene Ontology annotations
Description: Any process that results in a change in state or activity of a cell (in terms of movement, secretion, enzyme production, gene expression, etc.) as a result of a stimulus indicating an increase or decrease in the concentration of solutes outside the organism or cell.
Identifier: GO:0071470
Synonyms: cellular osmotic response; cellular osmotic stress response
Parent terms: is a response to osmotic stress; is a cellular response to chemical stress; is a cellular response to abiotic stimulus
Child terms with annotated genes: osmosensory signaling pathway (1); cellular hyperosmotic response (2)
Aspect: biological process
Evidence codes: IDA direct assay

Genes annotated directly (1):
- nupr1b (nuclear protein 1b): acts upstream of or within, IDA PMID:20036747

Further genes annotated to more specific terms (3):
- ninj1 (ninjurin 1)
- stk39 (serine threonine kinase 39)
- trpv4 (transient receptor potential cation channel, subfamily V, member 4)
